# protein urmylation

Organism: Xenopus tropicalis
Source: Gene Ontology annotations
Aspect: biological process
Evidence codes: IBA biological aspect of ancestor; IEA electronic annotation

Covalent attachment of the ubiquitin-like protein URM1 to another protein.

Genes annotated directly (4):
- ctu1 (cytosolic thiouridylase subunit 1): acts upstream of or within, IEA
- ctu2 (cytosolic thiouridylase subunit 2): acts upstream of or within, IEA
- mocs3 (molybdenum cofactor synthesis 3): involved in, IBA
- urm1 (ubiquitin related modifier 1): acts upstream of or within, IEA | involved in, IBA

Identifier: GO:0032447
Parent terms: is a protein modification by small protein conjugation
